# negative regulation of potassium ion transmembrane transporter activity

Organism: Homo sapiens
Source: Harmonizome dataset GO Biological Process Annotations
Set type: biological process
Association: gene-biological process associations from curated gene annotations
Measurement: association by literature curation

Any process that stops, prevents or reduces the frequency, rate or extent of potassium ion transmembrane transporter activity. (Gene Ontology, GO_1901017)

Genes (10):
ACTN2, ANK3, CAB39, CASQ2, CAV3, KCNRG, NEDD4L, OXSR1, RNF207, STK39

Link: http://amigo.geneontology.org/amigo/term/GO:1901017
